# phospholipid translocation

Organism: Homo sapiens
Source: Harmonizome dataset GO Biological Process Annotations 2023
Set type: biological process
Association: gene-biological process associations from curated gene annotations
Measurement: association by literature curation

The movement of a phospholipid molecule from one leaflet of a membrane bilayer to the opposite leaflet. (Gene Ontology, GO_0045332)

Genes (32):
ABCA1, ABCA4, ABCA7, ABCB1, ABCB4, ABCC1, ANO6, ATP10A, ATP10B, ATP10D, ATP11A, ATP11B, ATP11C, ATP8A1, ATP8A2, ATP8B1, ATP8B2, ATP8B3, ATP8B4, ATP9A, ATP9B, CDC50A, CDC50B, MFSD2A, P2RX7,
PLSCR1, PLSCR2, PLSCR3, PLSCR4, PLSCR5, SLC66A2, TRIAP1

Link: http://amigo.geneontology.org/amigo/term/GO_0045332
